Macrophage, Breast, Breast Cancer
Homo sapiens, CellMarker 2.0

Cell Ontology: CL:0000235
Papers: Tumor infiltrating B-cells signal functional humoral immune responses in breast cancer. JCI insight 2019 (PMID 31408436) | Dissociation of solid tumor tissues with cold active protease for single-cell RNA-seq minimizes conserved collagenase-associated stress responses. Genome biology 2019 (PMID 31623682) | Evaluation of the Predictive Role of Tumor Immune Infiltrate in Patients with HER2-Positive Breast Cancer Treated with Neoadjuvant Anti-HER2 Therapy without Chemotherapy. Clinical cancer research : an official journal of the American Association for 2019 (PMID 31653641) | The Expression Pattern and Clinical Significance of the Immune Checkpoint Regulator VISTA in Human Breast Cancer. Frontiers in immunology 2020 (PMID 33250890) | A cell-to-patient machine learning transfer approach uncovers novel basal-like breast cancer prognostic markers amongst alternative splice variants. BMC biology 2021 (PMID 33845831) | Single-cell RNA sequencing reveals cell heterogeneity and transcriptome profile of breast cancer lymph node metastasis. Oncogenesis 2021 (PMID 34611125) | Identification of Cell Surface Molecules That Determine the Macrophage Activation Threshold Associated With an Early Stage of Malignant Transformation. Frontiers in immunology 2021 (PMID 34712237) | Differential Survival and Therapy Benefit of Patients with Breast Cancer Are Characterized by Distinct Epithelial and Immune Cell Microenvironments. Clinical cancer research : an official journal of the American Association for 2021 (PMID 34965952)
Tissue: Breast
Condition: Breast Cancer

Marker genes (20):
- CLEC5A (C-type lectin domain containing 5A): review (PMID 34965952)
- CD68 (CD68 molecule): experiment (PMID 31408436, 31653641, 33250890, 34712237); review (PMID 34965952)
- CD86 (CD86 molecule): experiment (PMID 34611125)
- PTPRC (protein tyrosine phosphatase receptor type C): experiment (PMID 31623682)
- CD14 (CD14 molecule): experiment (PMID 31623682); review (PMID 34965952)
- CD33 (CD33 molecule): experiment (PMID 31623682)
- FCGR3A (Fc gamma receptor IIIa): experiment (PMID 31623682)
- LAPTM5 (lysosomal protein transmembrane 5): experiment (PMID 31623682)
- CSF1 (colony stimulating factor 1): experiment (PMID 33845831)
- ITGAM (integrin subunit alpha M): experiment (PMID 31623682)
- ITGAX (integrin subunit alpha X): experiment (PMID 31623682)
- CSF1R (colony stimulating factor 1 receptor): review (PMID 34965952)
- IL1B (interleukin 1 beta): review (PMID 34965952)
- CD163 (CD163 molecule): experiment (PMID 34611125); review (PMID 34965952)
- HLA-DPA1 (major histocompatibility complex, class II, DP alpha 1): review (PMID 34965952)
- CD4 (CD4 molecule): experiment (PMID 31623682)
- VIM (vimentin): experiment (PMID 31623682)
- MSR1 (macrophage scavenger receptor 1): experiment (PMID 34611125)
- LYZ (lysozyme): experiment (PMID 31623682)
- CD74 (CD74 molecule): review (PMID 34965952)
